GO term: perinuclear endoplasmic reticulum lumen
Species: Schizosaccharomyces pombe
Database: Gene Ontology annotations
Description: The volume enclosed by the membranes of the perinuclear endoplasmic reticulum.
Identifier: GO:0099020
Parent terms: is a endoplasmic reticulum lumen; part of perinuclear endoplasmic reticulum
Aspect: cellular component
Evidence codes: IDA direct assay

Genes annotated directly (1):
- bip1 (ER heat shock protein BiP): is active in, IDA PMID:8227200
